Organism: Homo sapiens
Source: Enrichr library Azimuth 2023
Set type: marker genes of a cell type
Resource: https://azimuth.hubmapconsortium.org/

Genes (9):
TMCC2, AHSP, SLC4A1, CA1, IFIT1B, SELENBP1, HBM, TRIM58, ALAS2

Set: PBMC-L2-Erythroid Cell
